Organism: Homo sapiens
Source: Enrichr library GO Biological Process 2026
Set type: genes annotated to a Gene Ontology biological process
Resource: http://www.geneontology.org/

Genes (9):
- MAPK15 (mitogen-activated protein kinase 15)
- SLC18A1 (solute carrier family 18 member A1)
- SLC18A2 (solute carrier family 18 member A2)
- SLC22A1 (solute carrier family 22 member 1)
- SLC22A2 (solute carrier family 22 member 2)
- SLC22A3 (solute carrier family 22 member 3)
- SLC29A3 (solute carrier family 29 member 3)
- SLC29A4 (solute carrier family 29 member 4)
- SLC6A3 (solute carrier family 6 member 3)

Set: Dopamine Transport (GO:0015872)
